# PD187408

Organism: Homo sapiens
Source: Probes & Drugs

Targets (11):
- HDAC3 (histone deacetylase 3): cellular pActivity 7.27
- HDAC2 (histone deacetylase 2): cellular pActivity 7.27
- HDAC9 (histone deacetylase 9): cellular pActivity 7.27
- HDAC11 (histone deacetylase 11): cellular pActivity 7.27
- HDAC10 (histone deacetylase 10): cellular pActivity 7.27
- HDAC6 (histone deacetylase 6): cellular pActivity 7.27
- HDAC4 (histone deacetylase 4): cellular pActivity 7.27
- HDAC1 (histone deacetylase 1): cellular pActivity 7.27
- HDAC5 (histone deacetylase 5): cellular pActivity 7.27
- HDAC8 (histone deacetylase 8): cellular pActivity 7.27
- HDAC7 (histone deacetylase 7): cellular pActivity 7.27
